Hernia, Inguinal
Homo sapiens, DisGeNET, all sources

UMLS: C0019294
Class: Anatomical Abnormality

Score 0.3 or more (1):
- TGFBR2 (transforming growth factor beta receptor 2)

Score 0.1 to 0.3 (207):
COL1A1, COL3A1, ELN, TBX1, ZEB1, ACTA2, ACTL6A, AEBP1, AGA, AMH, AMHR2, AR, ARSB, ARVCF, ATP6V1A, ATP6V1E1, ATP7A, ATRX, BCR, C1R, C1S, SERPINH1, CBS, CHRNG, CLCN4,
COL1A2, COL2A1, COL5A1, COL5A2, COMT, CRKL, CTNND2, SLC26A2, DVL1, DVL3, EZH2, FANCB, FBN1, GPC4, FGD1, FGFR1, FOXE3, FLI1, FLNA, FLNB, FZD2, GALNS, GPC3, GLB1, GLI3,
GLRA1, GP1BB, GTF2I, GUSB, HSPG2, IDS, IDUA, IGF2, INSR, ISL1, LFNG, LIMK1, LOX, SMAD3, SMAD4, MAN2B1, MAT2A, MEIS2, MYH3, MYH11, MYLK, NEU1, NF1, NFIA, NOTCH2,
NOTCH3, ROR2, OCRL, PAFAH1B1, PIK3R1, PLD1, PLOD1, PLOD2, POLA1, PPP2CA, PRKG1, MAPK1, ABCD4, PYCR1, ALDH18A1, RFC2, RPS6KA3, RREB1, SKI, SKIC2, SMARCB1, ELOVL4, TBX3, TGFB2, TGFB3,
TGFBR1, HIRA, UBA1, UFD1, CLIP2, WNT5A, XRCC4, YWHAE, MFAP5, NAA10, TRRAP, LTBP4, CUL4B, OFD1, TP63, EED, AP1S2, BAZ1B, SEMA5A, PIGQ, SMC3, ADAMTS2, GTF2IRD1, SEC24C, SKIC3,
TMEM94, PTDSS1, WASHC5, MED12, GNE, FARSB, GPHN, IRX5, FBLN5, DLL3, KDM5B, MAPRE2, KCNQ1OT1, RNF13, PUF60, POGZ, SATB2, RPGRIP1L, SMCHD1, SPECC1L, ADNP, TGDS, SUZ12, ATP6V0A2, SHPK,
NIPBL, SIN3A, SETBP1, AUTS2, PHGDH, TBL2, AHDC1, CCDC22, DSE, EFEMP2, WT1-AS, MBTPS2, SUFU, TMCO1, TMEM70, PACS1, KLHL7, INPP5E, ARID1B, WDR35, CC2D2A, WDR19, PIEZO2, P3H1, STRA6,
NSD1, NXN, EBF2, PORCN, GNPTAB, SRD5A3, EHMT1, FRAS1, SLC2A10, TMEM107, HES7, ATAD1, PIGY, TMEM67, DIS3L2, RIPPLY2, B3GLCT, MESP2, CLDN19, BMPER, ARX, ASXL1, LDHD, TUBB, JMJD1C,
BRAT1, NALCN, H19, SH3PXD2B, ASPNAT, FREM2, KIF7

Score below 0.1, mostly text-mined (17):
CYP19A1 MMP1 MMP2 ARSA ACE EFEMP1 IL6 IL10 NT5E RPS27A TIMP1 TIMP2 TTN UBC SLCO1B1 WDHD1 PARPBP
